T-Lymphocytes
Mus musculus, miEAA, miRWalk Organs mature

microRNAs (11):
mmu-miR-106a-5p mmu-miR-124-3p mmu-miR-125b-5p mmu-miR-133a-3p mmu-miR-142a-3p mmu-miR-155-5p mmu-miR-181a-5p mmu-miR-19b-3p mmu-miR-20b-5p mmu-miR-214-3p mmu-miR-92a-3p
